Pitavastatin calcium
Homo sapiens, DSigDB

Evidence: text mining of abstracts

Genes named with it (17):
- ABCC2 (ATP binding cassette subfamily C member 2): PMID 21106720, 23612356, 23562342, 23007012, 23750830
- ABCG2 (ATP binding cassette subfamily G member 2 (JR blood group)): PMID 21884024, 21106720, 23556337, 23293300, 23007012
- ACKR5 (atypical chemokine receptor 5): PMID 21419111, 21419111, 24305567, 24305567, 22732109, 22732109
- ALB (albumin): PMID 22948417, 21472664, 21833465, 23613095, 21225019
- APP (amyloid beta precursor protein): PMID 21112317, 22795384, 23269484, 23269484, 22732109, 23336815
- CDT1 (chromatin licensing and DNA replication factor 1): PMID 23612356, 21520088, 21520088, 21206133, 21206133, 23556337
- CYGB (cytoglobin): PMID 22356292, 22627182, 24156555, 20179258, 24825411, 22332608
- CYP2C8 (cytochrome P450 family 2 subfamily C member 8): PMID 23556337, 23556337, 20178046, 22152281, 20699675
- HBB (hemoglobin subunit beta): PMID 21350303, 24843669, 21472664, 24328357, 23819727, 24098467
- HLP (hyperkeratosis lenticularis perstans): PMID 21816477, 22022768, 20670185, 23293300, 23251745, 21193152
- HSD11B1 (hydroxysteroid 11-beta dehydrogenase 1): PMID 22948417, 23739642, 21244474, 20045866, 24586502, 22152282
- INS (insulin): PMID 24410834, 24843571, 24328357, 24386561, 20466374, 24098467
- NFKBIL1 (NFKB inhibitor like 1): PMID 20175818, 22077103, 22077103, 22587986, 23625433, 24855184
- PNPLA3 (patatin like domain 3, 1-acylglycerol-3-phosphate O-acyltransferase): PMID 22807641, 22884685, 20684825, 21711565, 20466374, 23336815
- SERPINB2 (serpin family B member 2): PMID 22807641, 21233289, 21222064, 21222064, 20194307
- SLCO1A2 (solute carrier organic anion transporter family member 1A2): PMID 20175818, 23082789, 23461378, 21206133, 21206133
- TNF (tumor necrosis factor): PMID 21419111, 21711565, 20506142, 20300107, 22732109, 21222064
